OR1A1 -> GNAS Signaling
Homo sapiens, Enrichr library Elsevier Pathway Collection

Set type: genes taking part in a curated pathway
Resource: http://www.transgene.ru/disease-pathways/

Genes (13):
- OR1A1 (olfactory receptor family 1 subfamily A member 1)
- GNAS (GNAS complex locus)
- OR51E1 (olfactory receptor family 51 subfamily E member 1)
- RAP1A (RAP1A, member of RAS oncogene family)
- HES1 (hes family bHLH transcription factor 1)
- BRAF (B-Raf proto-oncogene, serine/threonine kinase)
- MAP2K1 (mitogen-activated protein kinase kinase 1)
- MAPK1 (mitogen-activated protein kinase 1)
- CREB1 (cAMP responsive element binding protein 1)
- PYY (peptide YY)
- MAPK3 (mitogen-activated protein kinase 3)
- PPARG (peroxisome proliferator activated receptor gamma)
- MAP2K2 (mitogen-activated protein kinase kinase 2)
